Set: sphingosine metabolic process
Species: Homo sapiens
Database: Harmonizome dataset GO Biological Process Annotations 2025
Description: The chemical reactions and pathways involving sphingosine (sphing-4-enine), trans-D-erytho-2-amino-octadec-4-ene-1,3-diol, a long chain amino diol sphingoid base that occurs in most sphingolipids in animal tissues. (Gene Ontology, GO_0006670)
Link: http://amigo.geneontology.org/amigo/term/GO:0006670
Set type: biological process
Association: gene-biological process associations from curated gene annotations
Measurement: association by literature curation

Genes (21):
- ABCA2 (ATP binding cassette subfamily A member 2)
- ACER1 (alkaline ceramidase 1)
- ACER2 (alkaline ceramidase 2)
- ACER3 (alkaline ceramidase 3)
- AGK (acylglycerol kinase)
- ASAH1 (N-acylsphingosine amidohydrolase 1)
- ASAH2 (N-acylsphingosine amidohydrolase 2)
- GBA1 (glucosylceramidase beta 1)
- NAAA (N-acylethanolamine acid amidase)
- PLPP1 (phospholipid phosphatase 1)
- PLPP2 (phospholipid phosphatase 2)
- PLPP3 (phospholipid phosphatase 3)
- SGPP1 (sphingosine-1-phosphate phosphatase 1)
- SGPP2 (sphingosine-1-phosphate phosphatase 2)
- SPHK1 (sphingosine kinase 1)
- SPHK2 (sphingosine kinase 2)
- SPTLC1 (serine palmitoyltransferase long chain base subunit 1)
- SPTLC2 (serine palmitoyltransferase long chain base subunit 2)
- SPTLC3 (serine palmitoyltransferase long chain base subunit 3)
- SPTSSA (serine palmitoyltransferase small subunit A)
- SPTSSB (serine palmitoyltransferase small subunit B)
